Limosilactobacillus reuteri subsp. reuteri JCM 1112 = DSM 20016: curated Gene Ontology annotations
Source: UniProt-GOA
Evidence codes: ISS sequence or structural similarity

glycerol kinase activity (molecular function, GO:0004370)
- glpK (Glycerol kinase): enables, ISS

glycerol metabolic process (biological process, GO:0006071)
- glpK: involved in, ISS
